# Decreased Male Germ Cell Number MP:0004901

Organism: Mus musculus
Source: Enrichr library MGI Mammalian Phenotype Level 4 2024
Set type: genes associated with a phenotype
Resource: http://www.informatics.jax.org/

Genes (128):
Bard1, Zfp296, Pms2, Wdr48, Fancb, Spdya, Spata22, Dmrtc2, Kif18a, Map7, Sun1, Golga3, Cdc14a, Herc2, Vrk1, Pafah1b2, Ranbp9, Ar, Spmap2, Kctd13, Etv5, Arl4a, Acvr2a, Ubb, Lgals3,
Fance, Ehd4, Pold3, Spata2, Taf4b, Kitl, Alkbh1, Sox2, Bsg, CCDC169-SOHLH2, Zglp1, Tex15, Lipe, Hip1, Gja1, Pole4, Rxfp2, Btbd18, Wfs1, Mad2l2, Ap1g1, Camk4, Ing2, Morc1, Adra1b,
Rnf168, Nxf2, Faap20, Fanci, Cit, Stk35, Zfp42, Ggnbp2, Dnd1, Fbxo24, Sgms1, Ptp4a2, Tsc22d3, Dmc1, Itpa, Bmp8b, Hsf2, Fancl, Esr1, Psap, Nanos2, Chd5, Ppp1cc, Adad2, Slc12a2,
Cadm1, Septin12, Mybl1, Rec114, Egr4, Nphp1, Kit, Knstrn, Rad18, Brwd1, Fshb, Mcm9, Cyp19a1, Hspbp1, Pik3cb, Mkrn2, Zfp628, Mcph1, Kpna6, Gnrhr, Tex19.1, Usp26, Pds5b, Oca2, Bcl2l2,
Nr0b1, Cfap157, Lancl1, Mlx, Kash5, Adgrg1, Lrguk, Mtmr14, Zbtb16, Bmi1, Pot1a, Cnot7, Safb, Cyp26b1, Creb3l4, Mir202, Dmrt1, Dnmt3l, Cep250, PRDM7, Cbfa2t2, Piwil4, Nhlh2, Hmga1, RHOXF1,
Plk4, Ovol1, Meioc
